Organism: Oryza sativa
Source: Plant Cell Marker DataBase
Tissue: flower

Markers, bulk rna-seq evidence (102):
LOC4337926 LOC4326149 LOC4333766 LOC4337174 LOC4336387 LOC4335533 LOC4334676 LOC4335430 LOC4344054 LOC4338555 LOC4342471 LOC4339037 LOC4337617 LOC4339718 LOC4340283 LOC4344004 LOC4337909 LOC4331821 LOC4346022 LOC4333125 LOC4329234 LOC4337543 LOC4343952 LOC4349402 LOC4351483
LOC4352715 LOC4339561 LOC4336331 LOC4325199 LOC4340150 LOC4329450 VIPP1 LOC4343963 LOC4340186 LOC4336083 LOC4324613 LOC4330533 LOC4336874 LOC4329932 LOC4342300 LOC4340456 LOC4324091 LOC4344055 LOC4328117 LOC4330549 LOC4339921 LOC4337778 LOC4327878 LOC4347752 LOC4325736
LOC4330765 LOC4339163 LOC4331468 LOC4324261 LOC4325302 LOC4333337 LOC4343305 LOC4349764 LOC4335609 LOC4325070 LOC4327486 ASA2 LOC9267478 LOC4352713 LOC4324712 LOC4340706 LOC4333564 Os01g0876900 LOC4330850 LOC4341638 LOC4338647 LOC4341457 LOC4336076 LOC4351204 LOC4324461
LOC4346976 LOC4342517 LOC4343962 LOC4340947 LOC4330465 LOC4346125 LOC4332293 LOC4338879 LOC4347336 LOC4330529 LOC4330409 LOC4332416 LOC4332455 LOC4325295 LOC4326346 LOC4333513 LOC4343292 LOC4340586 LOC4328266 LOC4337789 LOC4336869 Os02g0813300 LOC4349482 LOC9270712 LOC4342026
LOC4351724 LOC4340889

Cell type: plant egg cell, flower
Plant Ontology: PO:0020094
